Organism: Homo sapiens
Source: KEA3, Cheng.PPI library
Content: binding partners compiled by Cheng and colleagues

Interacting proteins (36):
- ABCG8 (ATP binding cassette subfamily G member 8)
- AKT1 (AKT serine/threonine kinase 1)
- AKT1S1 (AKT1 substrate 1)
- APOA1 (apolipoprotein A1)
- APOB (apolipoprotein B)
- APPL1 (adaptor protein, phosphotyrosine interacting with PH domain and leucine zipper 1)
- CASP3 (caspase 3)
- CCL14 (C-C motif chemokine ligand 14)
- CDC37 (cell division cycle 37, HSP90 cochaperone)
- CHUK (component of inhibitor of nuclear factor kappa B kinase complex)
- ESR1 (estrogen receptor 1)
- FOXO4 (forkhead box O4)
- FSHR (follicle stimulating hormone receptor)
- GSK3B (glycogen synthase kinase 3 beta)
- HSP90AA1 (heat shock protein 90 alpha family class A member 1)
- MTCP1 (mature T cell proliferation 1)
- NAMPT (nicotinamide phosphoribosyltransferase)
- PDPK1 (3-phosphoinositide dependent protein kinase 1)
- PNPLA3 (patatin like domain 3, 1-acylglycerol-3-phosphate O-acyltransferase)
- POFUT1 (protein O-fucosyltransferase 1)
- POLR1B (RNA polymerase I subunit B)
- RAB3D (RAB3D, member RAS oncogene family)
- SETDB1 (SET domain bifurcated histone lysine methyltransferase 1)
- SH3RF1 (SH3 domain containing ring finger 1)
- SLC2A4 (solute carrier family 2 member 4)
- SNX27 (sorting nexin 27)
- SORBS2 (sorbin and SH3 domain containing 2)
- SPRR2A (small proline rich protein 2A)
- STEAP4 (STEAP4 metalloreductase)
- TCL1A (TCL1 family AKT coactivator A)
- TCL1B (TCL1 family AKT coactivator B)
- TMED2 (transmembrane p24 trafficking protein 2)
- TRIB3 (tribbles pseudokinase 3)
- TSC2 (TSC complex subunit 2)
- VIM (vimentin)
- XIAP (X-linked inhibitor of apoptosis)

Kinase: AKT2 (AKT serine/threonine kinase 2)
